# GO0031226 intrinsic to plasma membrane

Organism: Homo sapiens
Source: miEAA, miRWalk GO mature

microRNAs (8):
- hsa-let-7b-5p
- hsa-miR-1-3p
- hsa-miR-140-5p
- hsa-miR-224-5p
- hsa-miR-26b-5p
- hsa-miR-335-5p
- hsa-miR-34a-5p
- hsa-miR-421
